Gene list: COPII vesicle coating
Species: Homo sapiens
Database: Harmonizome dataset GO Biological Process Annotations 2023
Description: The addition of COPII proteins and adaptor proteins to ER membranes during the formation of transport vesicles, forming a vesicle coat. (Gene Ontology, GO_0048208)
Link: http://amigo.geneontology.org/amigo/term/GO_0048208
Set type: biological process
Association: gene-biological process associations from curated gene annotations
Measurement: association by literature curation

Genes (20):
CSNK1D, CUL3, KLHL12, PDCD6, PEF1, PPP6C, PREB, TMED10, TMED2, TRAPPC1, TRAPPC11, TRAPPC12, TRAPPC2, TRAPPC2B, TRAPPC2L, TRAPPC3, TRAPPC4, TRAPPC5, TRAPPC6A, TRAPPC8
